Relations of Saccharomyces cerevisiae NSA2 in curated interaction databases, through Pathway Commons

NSA2 interacts with BMS1 (IntAct) [PMID 10684247]; CTR9 (IntAct) [PMID 10684247]; GLE1 (IntAct) [PMID 10684247]; HAP2 (IntAct/BioGRID) [PMID 11805837]; HAS1 (IntAct/BioGRID) [PMID 10684247, 11805826, 16429126, 25877921]; KRR1 (IntAct) [PMID 10684247]; LSG1 (IntAct/BioGRID) [PMID 16429126, 23212245]; LSP1 (IntAct/BioGRID) [PMID 18719252]; MDN1 (IntAct) [PMID 16429126]; MRT4 (IntAct/BioGRID) [PMID 11805826, 16429126, 19789271, 19797079]; NDC1 (IntAct) [PMID 10684247]; NIP7 (IntAct/BioGRID) [PMID 16429126, 18467557]; NMD3 (IntAct) [PMID 16429126]; NOC4 (IntAct/BioGRID) [PMID 10684247, 29361028]; NOP14 (IntAct) [PMID 10684247]; NOP16 (IntAct) [PMID 10684247]; NOP2 (IntAct/BioGRID) [PMID 11805837, 16429126]; NOP58 (BioGRID) [PMID 21558325]; NUP133 (IntAct) [PMID 10684247]; NUP188 (IntAct) [PMID 10684247]; NUP85 (IntAct) [PMID 10684247]; OLA1 (IntAct) [PMID 10684247]; PNO1 (IntAct) [PMID 10684247]; RPF1 (IntAct) [PMID 16429126]; RPF2 (IntAct/BioGRID) [PMID 11805826, 16429126, 21926967, 22893726, 23788678, 24636992 and 1 more].
NSA2 interacts with RPL13A (IntAct) [PMID 16429126]; RPL18A (IntAct/BioGRID) [PMID 16429126]; RPL23A (IntAct) [PMID 16429126]; RPL27A (IntAct) [PMID 16429126]; RPL28 (IntAct) [PMID 16429126]; RPL3 (IntAct/BioGRID) [PMID 16429126]; RPL30 (IntAct) [PMID 16429126]; RPL35A (IntAct) [PMID 16429126, 19737519]; RPL36A (IntAct) [PMID 16429126]; RPL38 (IntAct) [PMID 16429126]; RPL5 (IntAct/BioGRID) [PMID 16429126, 16861225]; RPL7A (IntAct) [PMID 16429126]; RRP1 (IntAct/BioGRID) [PMID 15100437, 16429126]; RRP12 (IntAct/BioGRID) [PMID 16429126, 25877921]; SNU13 (IntAct) [PMID 10684247]; SSA1 (BioGRID) [PMID 26217697]; SSA2 (IntAct) [PMID 16429126]; UTP20 (IntAct) [PMID 16429126].